Organism: Canis lupus familiaris
Source: Gene Ontology annotations
Aspect: biological process
Evidence codes: IEA electronic annotation

Genes annotated directly (3):
- SOX17 (SRY-box transcription factor 17): involved in, IEA
- ISL1 (ISL LIM homeobox 1): involved in, IEA
- MESP1 (mesoderm posterior bHLH transcription factor 1): involved in, IEA

GO term: cardiac cell fate determination
The process involved in cardiac cell fate commitment. Once determination has taken place, a cell becomes committed to differentiate down a particular pathway regardless of its environment.
Identifier: GO:0060913
Parent terms: is a cell fate determination; part of cardiac cell fate commitment
